Organism: Mus musculus
Source: MSigDB 2026.2.Mm, Mammalian Phenotype Ontology

Members (14):
Bcl11b, Cd3e, Col7a1, Dclre1c, Foxn1, Ikzf1, Itpkb, Lat, Prkdc, Ptprc, Rag1, Tcf12, Xrcc5, Zap70

Gene list: MP_ABSENT_T_CELLS
absence of the lymphocytes that are responsible for cell-mediated immunity and immune system regulation
Exact source: MP:0008070
